Organism: Caenorhabditis elegans
Source: WormEnrichr library GO Biological Process AutoRIF Predicted zscore
Set type: genes predicted for the term from their co-expression with genes already linked to it

Genes (200):
abts-3, acy-2, aex-3, aexr-3, amt-3, apt-9, arcp-1, arrd-6, bug-1, C03H5.6, cab-1, cah-6, cal-4, camt-1, cdka-1, cest-19, cha-1, che-7, cho-1, ckr-1, ckr-2, clh-2, cmk-1, cpna-5, daf-37,
daf-5, dgk-1, dgk-3, dgk-5, DH11.5, dkf-2, dmsr-8, dop-2, dop-5, drn-1, dyn-1, eat-4, egl-10, egl-2, egl-21, egl-3, egl-36, egl-8, exp-2, F10E7.9, F19C6.3, F20A1.4, F20D6.8, F21D12.3, F28E10.1,
F32B5.7, F54C9.7, F54G2.1, flp-1, flp-9, fmil-1, frm-8, frpr-9, gar-1, gar-2, gbb-1, gbb-2, glb-24, glb-25, glc-3, glr-5, gnrr-4, gpa-7, gpcp-1, gpr-158, grk-2, H10E21.5, hda-4, ida-1, ilcr-1,
jip-1, jnk-1, K02F2.5, K09E4.4, kcnl-1, kcnl-3, kin-1, kvs-2, kvs-3, lev-10, lgc-39, lgc-46, lgc-56, lgc-57, lgc-58, lge-1, lin-14, lron-5, madd-4, marc-5, mec-1, mec-18, mec-4, mfsd-6, mgl-3,
mpz-1, nanp-1, nca-2, ncx-4, nep-11, nep-26, nhr-6, nlp-13, nlp-8, npr-10, npr-16, npr-18, npr-2, npr-3, npr-7, nrsn-1, nrx-1, nssp-70, olrn-1, pde-1, pde-3, pde-4, pdf-1, pdfr-1, pghm-1,
pitp-1, pkc-1, plc-1, pll-1, prhg-1, ptl-1, ptp-3, qui-1, R10F2.5, rab-3, rbf-1, rga-6, rgs-6, rimb-1, sbt-1, scd-2, seb-3, sipa-1, snet-1, snn-1, snt-3, snt-4, sol-1, srsy-2, ssr-2,
sue-1, sul-2, syd-1, T04C9.1, T12A7.2, T13A10.2, T28D6.5, tag-180, tax-6, tbc-16, tbc-8, tmem-132, tom-1, tpa-1, trk-1, trp-2, twk-17, twk-2, tyra-3, ubc-17, ubc-21, unc-10, unc-103, unc-104, unc-13,
unc-14, unc-16, unc-17, unc-18, unc-2, unc-25, unc-31, unc-41, unc-58, unc-7, unc-73, unc-77, unc-79, unc-80, unc-9, VM106R.1, W05H12.1, xbx-5, Y106G6G.2, Y53F4B.12, Y54G2A.26, ZC581.9, zfp-1, zig-5, ZK721.3

Gene list: regulation of cellular protein metabolic process (GO:0032268)
